ECM2 (Homo sapiens): relations recorded in curated interaction databases

ECM2 interacts with FAM20C (IntAct) [PMID 22582013]; OBSL1 (BioGRID) [PMID 31343991]; RIGI (BioGRID) [PMID 32513696].